Organism: Homo sapiens
Source: KEA3, PhosphoNetworks.rawKSI library
Content: substrates found on protein microarrays (PhosphoNetworks)

Substrates (277):
ABI2 ACAP2 AGGF1 AK1 AK2 ALDH4A1 ANKS1A ANXA2 ARAP1 ARHGDIB ARID3A ASAP2 ASAP3 ASCC1 ATF6 BAX BCAS2 BCL3 BCOR BFAR BMX C19orf25 C1orf94 CAMK1D CAMKK1
CARHSP1 CBL CBX1 CC2D1A CCDC25 CCDC40 CCDC97 CCM2 CDCA7L CENPS CFL2 CHGB CLASRP CLIC1 COPRS CRIP2 CRK CSDC2 CSDE1 CSRP1 CSRP3 CSTF2 CSTF2T CTBP1 CTTN
DDX25 DDX42 DNAJB2 DOK1 DPPA2 DUT EIF4B EIF4ENIF1 EIF4H EP400 ERCC6L ETFB ETV7 EXOSC2 EXOSC3 EXOSC5 EXOSC7 EZH1 FAM110A FAM110D FBP1 FGR FHL1 FIP1L1 FMR1
FOXN3 FYN GAPDH GATA3 GDI2 GOT1 GPBP1L1 GRHPR GSN HAGH HCLS1 HHAT HIRIP3 HK1 HLCS HNRNPK HPCAL1 HSPA1L HSPA2 IRF3 KCNIP1 KCNIP2 KGD4 KHDC4 KHDRBS1
KHDRBS2 KHDRBS3 KLF4 KLHL29 LACTB2 LAS1L LIG1 LRRFIP1 MAGEA6 MAGEA9 MAGEB1 MAGED1 MAPK1 MBNL3 MDM2 MDM4 MEIS2 METTL3 MINDY1 MIS18BP1 MITF MLX MPP1 MRPL10 MRPL18
MRPL55 MSRB3 MTCP1 MTHFD1 MYRF NANOS1 NAP1L1 NASP NCALD NCBP2 NDUFB4 NDUFS6 NECAB1 NEK8 NEUROD1 NFATC3 NFATC4 NIPBL NMRAL1 NOC2L NSUN3 NUDCD3 NUP133 NUP35 ODC1
PAGE4 PARK7 PAXBP1 PCBP2 PCK2 PDCD5 PDLIM5 PIK3C3 PITX1 PKM PKNOX1 POLA2 POLR1C POP7 POU6F1 PPIE PPP1R13L PPP2R5D PPP5C PQBP1 PRDX1 PRDX5 PRKAR1A PRMT3 PRMT8
PSMA6 PSMA8 PSMC3 R3HDM2 RAB14 RAB5B RAB5C RAB7A RAD23B RAP1A RBBP5 RBM12 RBM17 RBM38 RBPMS RCHY1 RNASEH2C RNF114 RPA2 RSBN1 RUNX1T1 RUVBL1 RUVBL2 S100A11 SAFB2
SAP30BP SARS1 SART3 SCML1 SCP2 SF1 SF3B1 SF3B4 SFMBT1 SIRT5 SLC4A1AP SMAD4 SMARCC2 SNAI1 SNRNP70 SNUPN SP100 SPAG7 SRA1 SRRM3 SSBP3 SSBP4 SSX2 SSX3 STIP1
STUB1 SUFU TAGLN2 TBC1D10B TBR1 TCEAL6 TDP2 TERF2IP TFAP2C TGFB1I1 THAP5 TIMM8A TMSB4XP8 TOMM34 TPI1 TRAT1 TRIM24 TRIM26 TRIM28 TRIP10 TRIP6 TRMO TSC22D4 TSPYL3 TTF2
UBB UBE2K UBTD2 UBXN1 ULK2 URI1 UTP18 VHL WWTR1 XRCC1 XRCC4 YWHAE YWHAH ZC3H7A ZCCHC14 ZCCHC8 ZHX1 ZHX3 ZMYM3 ZMYM5 ZNF207 ZNF277 ZNF280D ZNF35 ZNF428
ZNF81 ZNF875

Kinase: SCYL2 (SCY1 like pseudokinase 2)
